Relations of Homo sapiens FGFBP2 in MSigDB transcription factor motif sets, through Pathway Commons

FGFBP2 has its expression controlled by MEF2A.